Structure: prosencephalon roof plate
Species: Mus musculus
Database: Alliance of Genome Resources curated wild-type expression
Identifier: EMAPA:16522
Parent terms: part of prosencephalon
Child terms with annotated genes: left umbilical artery (2)
Aspect: anatomical structure

Genes expressed here (1):
- Emx2 (empty spiracles homeobox 2): (TS14, RNA in situ) PMID:12361972

Further genes annotated to more specific terms (2):
Ccn1, Cdkn2a
